Gene set: Ventral cochlear nucleus
Species: Mus musculus (genes given as human orthologs)
Database: Harmonizome dataset Allen Brain Atlas Adult Mouse Brain Tissue Gene Expression Profiles
Description: The ventral cochlear nucleus (or anterior, or accessory), placed between the two divisions of the cochlear nerve, is on the ventral aspect of the inferior peduncle. Composed of several regions of distinct cell types, this nucleus serves primarily as a relay station for ascending auditory information. Bushy cells in the anterior ventral cochlear nucleus (AVCN), which receive end bulbs of held from auditory nerve fibers, project to the superior olivary complex through the trapezoid body and intermediate acoustic stria. Other cell types project to the lateral lemniscus and the inferior colliculus directly. [WP,unvetted]. (Uber Anatomy Ontology, UBERON_0002828)
Set type: tissue
Association: gene-tissue associations by differential expression of gene across tissues
Measurement: gene expression by in situ hybridization

High expression (1197):
FOXD4, SPRR3, ADGRG3, ACER2, KIAA1614, TEDC2, MMRN2, SEPHS2, GATA3, CDC37, OTUD7B, SEC13, TRAF3IP3, SERPINF1, TDRD9, SF3B5, RENBP, TERF2IP, SEMA7A, CYP27A1, NOL10, NDUFC2, C3orf18, LSAMP, PYGM,
ACSM2A, ATL3, STAC2, SCRT1, CRYZ, PTPN6, NSUN5, CRYBA2, ACKR5, TMCC3, ARHGEF12, SLCO4A1, ARID5A, RHBDF2, FBXL21P, CA7, AP5S1, PCNA, TERB2, REC8, CLMP, CSRNP1, COX6A1, NRARP, TWIST1,
PITRM1, CWC22, LMAN2, HAND1, MAFB, KRT23, EPS15L1, PIR, MRPL13, ATG2A, CNTN5, S1PR3, ZSWIM1, GOSR1, ZNF383, OR51S1, ETNK2, SULT1C2, MTRES1, WDR76, ST7, MTRR, C8B, ZNF790, OLIG2,
DNAJC15, FKBP7, MRPL17, TSSC4, SNX24, FZD9, PYCR3, RBMX, INHBB, DVL3, PTGER4, OTOL1, SPMIP3, DYNC1I1, RUSC2, RHOQ, ITIH1, ENPP6, LPP, MAP1A, WIPF1, ANTXRL, MYH11, TRIM37, ATP6V0A2,
ACAD10, MRS2, STK24, ZYX, ACOT12, PPARG, CYP4F12, C5AR2, RCOR1, KLC3, CCL20, FMN1, HOGA1, CCDC63, KYNU, ANK1, GLB1L2, PPP6R3, CCDC85A, TEK, NCAPH, SCNN1B, UBE2T, LRRC49, GNAT3,
ABTB1, NRM, RIMKLA, FAM216B, UQCRHL, SLC2A5, ZNF267, ITGB4, EPS8L1, ATP5PD, TP53BP2, PGGT1B, SEC11C, SSTR3, RAD23A, ATP4A, MFAP4, CCDC126, SOX6, PPIP5K2, ESAM, ACO2, FBLN7, TBC1D7, TFPI2,
FMO4, KANK2, S1PR2, ETV6, ARHGEF6, FBXO40, ARMH3, RHOG, CREB5, PIK3C2A, SVEP1, RALGAPA2, ZNF488, STYK1, RHOT2, CDH3, RPUSD4, CSAD, PCGF1, CYP4A22, LPAR4, SCP2, EIF2B4, LGMN, OSGIN1,
NOL8, ATF6, RANBP10, RASSF8, GRB7, LRG1, PLIN2, SSPOP, PRXL2C, PITX3, ATP5MG, EBNA1BP2, KCNQ4, MPC2, P2RY13, GOT1, ATAD2B, FBLN5, RPP25L, TERT, KANSL3, TCL1A, ANKH, TRIM17, CHRNA9,
PDSS1, ADSS1, RTL4, CFAP57, NUDT9, PVALB, OR52J3, LDAF1, VSX1, YAP1, CCDC117, RAPGEF3, EFCAB6, AUH, MCOLN3, PGLS, ZZEF1, MRPL47, SYNRG, MEX3A, DHPS, APOM, TMEM108, LIF, IL6,
FIGNL1, HOXC5, GOLGA1, PKN2, TRNAU1AP, TMEM234, ACTR6, CABP2, GUCA2A, LOC102723545, KPTN, ZFP42, ATP5F1A, ITIH2, PACSIN2, FAM180A, MTHFD1L, MRPL1, CEP70, NAT2, ATP5MJ, ADGRF2P, ETV2, OPTN, UNC119B,
FBRS, FAM110C, LRRC8A, ADGRG4, MLST8, ACOX2, CEP15, HMCES, OCLN, ST3GAL3, SLC25A36, FBXW9, SLC12A7, LIFR, MTARC1, MTUS2, PLA2G6, PHPT1, NIBAN2, ADGRF3, KCNJ13, NRTN, MEI1, LOC81691, FGD2,
CFAP298, CDH17, TMEM101, HOXD8, GPR119, SPARCL1, FRMPD1, KCNK13, CD48, MRPL18, RAB11B, GRK2, GPR150, TMEM50B, BPIFC, SPHKAP, NUDT21, RAB3IL1, DAAM2, SLC25A3, SYPL1, CARNS1, COX4I2, C12orf71, TYMP,
VSIG10, SDS, DAZ2, ZDHHC5, AGAP3, DNAJC19, TMEM120B, BAX, SLC2A10, TSFM, ESM1, ACAD9, RRP36, CLDN18, PRELID2, CENPH, DTX2, FOXD1, LGALS3, RUNX3, SLMAP, RNF207, TAF6, FBXL15, AS3MT,
HIC1, CHRAC1, PHKB, ABCC1, MITD1, TMEM26, SLC16A4, PSMD12, WDR55, C19orf25, ACY1, WNT11, COX6B1, NDP, MOB3B, CD28, TUT7, CXCR6, TAS2R39, PSMC1, MAVS, USH1C, SLC44A3, CXCR5, TLE3,
ZFYVE1, CISD1, GUCA1B, NR1D2, SELENOT, NFE2, PICALM, SOAT1, BCCIP, OLFML1, FOXR2, MCRS1, ZNF416, GAS6, ASB11, KCTD8, TAX1BP3, DCAF4, KYAT3, CSRNP2, ADRM1, RTEL1, AP5B1, STARD13, NNMT,
ATAD3A, ABHD3, SDR39U1, WDFY1, CDR2L, HNRNPH2, ADGRA2, PIPOX, XKR8, MYH14, FBXL9P, LCP1, MORC1, C6orf47, TIMD4, CDO1, GPR39, UBE2D2, GCKR, E2F2, DPPA5, LPXN, ATP1B2, WDSUB1, CD300E,
NGFR, MIGA1, DOK3, HPDL, SHMT1, OTOP2, ELK3, VWC2, COL9A3, TNFSF12, FAF1, ZFP28, BCAN, GLDN, MS4A3, BCAT1, SLC6A17, HPGD, NCKAP5, LZTS2, BOP1, POLR1E, WHRN, COX7A2L, PNPLA7,
TPCN1, LYRM9, TCIM, GTF2E2, NIBAN1, SACK1H, C5orf52, BEND7, PHOX2B, SAA1, TNS2, DOCK2, POMC, HP, GPR108, MSANTD4, FADS6, SLCO1A2, HSD17B12, MID1IP1, HOXA9, EFCAB14, CRISP2, NUMA1, DPF2,
ST13, SYVN1, GPR68, SAXO2, ADAMTSL5, TSEN54, ARL4D, F2, SF3A1, EMILIN1, EVI2A, BNC2, FGD4, MIP, ELOVL5, GNL3, UNC13D, BAMBI, SIRT3, CARD9, RAB2B, UBE2D1, PRKRA, PSMD2, MAGEB1,
ZKSCAN8, YIPF6, TBX10, RASGRP4, MMACHC, MLLT1, IGF2BP2, HOXB9, PGBD1, TRNP1, SIRT5, NIFK, HMGCS2, PAQR4, IFNAR1, APAF1, GYPC, L3MBTL4, TEAD1, TIMM10B, PDRG1, CYSLTR1, CDC40, SACK1A, ENTR1,
PIGF, APOA2, EPN3, KRT222, NEDD9, REX1BD, FBXW10, LAT2, PTAFR, HLCS, RBM15B, CPAP, ALPL, MARF1, CNOT4, FANK1, SHCBP1L, DQX1, COL1A2, KCNE2, ACSL6, MRC2, S100A8, TRPC5, NUDT7,
TRMT5, PTHLH, DELE1, DHRS3, TTC39B, SLC36A3, EEF1AKMT2, CLEC6A, TRAF2, MPPE1, POU2F3, PIGP, CDC34, GUSB, POU2F1, HS3ST1, FAM219B, LRAT, C1RL, ALKBH6, BZW2, MIOS, TRARG1, SLC25A20, HSP90AB1,
FAM90A1, ANKRD29, MYO5C, SLC12A2, IL17RD, BACC1, VNN1, TIMM50, GAB2, STC1, NEK2, FGF1, WLS, HCN1, CCR9, EHD1, PGPEP1, RCBTB1, SNED1, CNTFR, C12orf42, PLBD2, LEP, ARMC12, GRB14,
CKM, POPDC1, NCR1, CCR3, BHLHA9, TOR3A, SNAI1, SERPINB9, SLC26A2, PAG1, MAP4K1, FAM234A, TSSK3, IL1A, CASZ1, SLC35G1, ID1, GDF7, FGF2, ZSWIM7, VWA5B1, LRRC1, APBA1, NCOA2, CNOT1,
FANCG, PIEZO2, C6orf141, PAX9, SLC45A3, GSN, SLC35D4, SYN3, ZBTB48, EEF2, RARA, PGBDF, CYP39A1, ZBTB35, ACE2, SLC25A31, NFKBIE, CCR1, TRIM25, ABHD16B, BNIP1, NOTCH2, FSHB, FAM161A, CDK19,
LOC728637, CROT, GLUL, HSD17B10, SYT13, TBX20, PPP1R13B, RBM34, GJC3, TBC1D10A, IRX1, FOXD3, SOSTDC1, MEF2B, CUL5, VPS37B, PEX10, NCKAP1L, SLC6A12, ANXA5, MPP7, BBC3, FBN1, DAD1, JHY,
PLEKHG6, HDLBP, ASGR1, MNMIP1, PCOLCE, STK39, MEGF6, UBE2F, EFEMP2, GPCPD1, EIF4G2, LPAR2, NOP53, GLUD1, MRPS12, BBOF1, COX14, PDGFA, PACS2, OR9Q1, FKBP14, PLEKHM2, SSR4, HIGD1A, PSAP,
HSPBAP1, IQCE, AGA, ITPK1, EDA2R, MTARC2, FERMT1, ADRB2, SCG3, HIP1, AQP5, TFAP2A, LRRC39, MAPK8IP2, NDUFA7, ADCY8, MAPK13, GHSR, PRMT3, RSBN1, ITIH5, ADCK2, CHCHD6, ELOA, TRIM35,
ARMH4, SPC24, OR6K2, HAL, DDX60, FH, QKI, HAX1, TIMM44, HPSE, NDE1, DUOXA1, ATP5PB, NAALAD2, EXO5, UTS2R, CLDN2, GGACT, CBLN4, RPS20, CDHR1, C1orf116, LDLRAP1, GDF9, ATP5F1C,
KRT7, PLEKHA4, CYP2C8, ESCO2, CNGA2, HSF2, LAG3, TBATA, MPDU1, SPATC1, SUSD6, CYBA, STX18, CGRRF1, E2F1, TAF1D, C5AR1, PPM1J, RBKS, INPP5J, CYP3A5, SNAPC4, AARS1, UCHL5, SLC16A1,
CCR5, SBSN, SLC22A16, NELFE, SCAMP4, LRRC32, DCTPP1, COTL1, ENPP2, CYP20A1, SOST, PLA2G2C, DDAH2, CCDC70, MYBBP1A, YIF1A, PHLDB1, RIBC1, NAT9, OTOG, LCORL, TGFB3, EDF1, EDAR, CCRL2,
TFDP2, TXNIP, RAPGEF5, MREG, CD226, METTL23, TGS1, LGI2, KANK4, BRPF1, LONP2, NPR3, XRCC6, SERPINA7, CFAP206, CDKN1A, MALSU1, KDM6A, TLX1, ARHGEF19, SP110, SLC22A4, STIM1, MYO5B, UCP1,
TRPC4AP, IL6ST, OSR1, SNTA1, ANKIB1, HGSNAT, NT5DC2, GZMA, CUL2, ANXA9, DENND5A, CLDN1, SIGLEC1, SLC39A2, TAX1BP1, CASKIN1, CD22, TRPT1, KIF11, CFAP91, PRAP1, VARS2, CXorf65, NOAZFP, ROPN1L,
ZCCHC8, SFRP1, NABP2, SLC4A5, TRMO, MGAT3, PLAG1, F9, THYN1, AGPAT2, SH2B1, TCIRG1, VAMP1, POC1A, MCEE, CD164, KCNK18, GRXCR2, ENG, HS3ST2, NOTCH3, OR52B4, LRMDA, ECRG4, ESPL1,
EZR, IL2RB, IRF9, DTNBP1, PABPC1L, C8orf82, ADARB1, QRSL1, ADAT1, CASS4, GSX1, PLK3, ERCC6L, CLDN6, EPM2A, MELTF, GSTM5, IQUB, CDC42EP1, EIF2A, OR1N2, PDCD11, FST, H2BC10, RPS10,
PROC, UVRAG, SUV39H2, OGDH, GPS2, CD82, DLST, LAMB3, FN1, ELOVL2, SULF1, FAP, CRBN, WDR86, PTBP3, RXFP4, FRMD5, BIRC5, CYP2F1, SOX9, RHPN1, NFIC, CCDC14, RPTN, TNMD,
FZD5, UFM1, JMY, UQCR10, ELAVL3, ADAMTS4, MAPKAPK2, TDRP, DTNA, OSER1, CCL1, FGF6, LIAT1, PRKD3, RBP1, HELB, MARCHF3, GJA5, MICAL3, MTUS1, ERCC3, FNTB, AADACL4, HPS1, SELENOP,
TCP11X2, ZCCHC7, PTH1R, LAPTM4A, FOLR1, NPHP4, MICALL1, RAP2C, TTLL3, HAPLN4, PSMB3, TBC1D9, PFKFB2, CDT1, SLK, ADGRG7, HYAL3, MAG, EIF2S3, CYP1A2, PARN, CCDC157, CBY1, PSMD3, IFI35,
PABPN1L, ELF2, MAP3K6, GCM1, HNF1B, PNMA3, INF2, TKFC, SDR9C7, NXPH4, GNPNAT1, NTNG2, CMKLR2, TJP2, ARHGAP33, CNOT2, GNMT, KRT5, LOC100130301, ARHGEF2, AKAP10, RNF185, DEPDC1, SPP1, FAM120A,
CLTB, MZT2A, JAML, PPM1A, PFKFB3, EMILIN3, ACSM3, ARHGAP25, GPX6, SOX18, PROZ, AQP3, GAST, TIGAR, ATP2A3, WASHC1, EOGT, ITM2A, OLFML3, DHDH, ADAM12, TBXA2R, ADAM21, CLEC11A, CFB,
PDLIM4, KCNJ10, ARIH2, FOXC1, MMS19, DCTD, CCDC93, HIGD1B, SFXN4, CD74, BOLA3, EMX2, POLR3C, MGP, GOLIM4, EPHX1, PAFAH2, MRPL45, SGK1, ZNF613, RORC, AKR1D1, ADA, SRGAP2, RMI1,
ATP1A4, GRIN3B, PDLIM2, ZNHIT6, DUS1L, LAMB2, HES6, TMEM154, SLC38A1, C15orf61, CCDC171, ZNF24, APOA4, DIPK1C, LOC152586, COL11A1, LYZ, TMEM98, CTR9, NANOS2, PTAR1, CDH15, NXNL2, COL8A1, PRXL2A,
CEP295NL, TNFAIP8, IGFBP2, RASL12, OXA1L, EIF2AK2, TMEM63A, CAB39L, HADHB, NDUFA2, OTX2, PPP1R27, ACVR1C, HECTD2, CSTB, FAM174C, FHDC1, IMPG2, PYROXD1, DNAJC1, RNF40, SLC25A11, RPS6KA1, SPAG1, PDZK1,
FOXH1, IDNK, DGKQ, GLTP, BRSK1, NR1I3, MBD1, EFR3B, PRDM9, MPPED2, MRPS21, PLEKHO1, ACP1, BCL6, LRWD1, C16orf46, ASIC5, ESRRB, BUB1, SLC35A3, TMEM97, PLA2G10, PLA2G7, INO80C, CLDN10,
NTRK1, LURAP1, VTA1, SYTL2, VTN, SCN4B, MYO1C, INPP1, SEPTIN3, CENPT, GNPAT, FCER1A, RPAP2, ALS2CL, TEX13A, SMARCE1, ACE, RCN3, ASPH, TEX12, IFT70A, IL9R, PLEK2, ANGPT2, MED27,
PSAT1, ICOS, POLE2, CHD7, CHST15, CCDC92, TMEM100, ZNF804A, CSHL1, APP, FKBP9, STX17, GPRC5C, TRPM3, S100A16, MAP2K6, ZNF717, PTCD3, SPRYD4, ST8SIA6, SSC4D, PCBD2, PPARGC1A, WDR36, GLRA4,
EFR3A, MTMR9, SERF2, COXFA4, SHH, INHBA, ADGRA3, SMAD7, GIPR, CLIC4, NEFH, APOC4, EIF4A3, C1orf21, HUS1, ODF2L, ZNF317, NACC2, TULP1, TMEM163, RFC2, PALM2AKAP2, SMC1B, CLCA1, NPFF,
TCAF2, CLDN8, IMPA2, LSM11, ZC3H12D, LIM2, ZFP36L1, FES, HSPD1, NXNL1, DENND6A, MMP24, TRIR, TCP11L1, AQP4, ABHD5, BCL9L, PLBD1, ZNF627, PTGDS, PCTP, RCAN2

Low expression (408):
SPRED3, ASF1A, RAC2, SPINK1, FLT3LG, TIMCC, LOC100505767, CHSY1, PIAS2, LRR1, ZNF513, GPR139, RAB40B, DNAJC25, TXNDC17, H3C15, CXADR, IL17D, ASB4, BLOC1S6, BRD3, EPHA3, CR1L, RNASEL, IBSP,
CENPP, RTKN2, GPR146, IFT54, NR0B1, ACAP2, UCN3, TUB, SEZ6L, ARVCF, KNTC1, CFTR, ADGB, DGUOK, L3MBTL1, GP1BB, WAC, BBS4, ZNF583, MBOAT7, PTOV1, GPR83, JPT1, AKT1S1, MAPKBP1,
SMARCA1, PCDHGA11, PTPRO, SREBF2, USP12, LRTM2, UTP14A, PKD1L1, CD80, GRB2, CASR, ARNT2, LHFPL4, MAGOHB, SPOCK3, WRNIP1, CNGB3, TMEM131L, BRD9, NSF, NR3C2, SLC8A1, PRICKLE1, ADH4, JAG2,
PTPRU, LASP1, MECP2, HELT, SLA2, BTBD1, NPTX2, CFAP36, TMEM169, FCN1, OCRL, LRFN3, CRYBB3, NLGN1, ROCK1, TMEM238, RPS6KA4, ADGRF1, CERS5, CREG2, GYG1, UNC13A, FBXO10, ZNF146, GAREM1,
CGA, SEPHS1, SIRPA, IGBP1, GPSM3, LY9, RPRD1B, CYP1A1, PSME1, TNFRSF11A, CNPY3, CRYL1, FAM151B, SPESP1, TRIM10, DCUN1D4, NPY2R, TCERG1L, CD2AP, PRKG2, CRYBG1, FAM221A, YTHDC2, ASTN1, ACTR2,
SPRN, TMEM50A, CADM2, ZFP1, FBXL2, TRUB2, NSD3, CASP6, FLNA, FUBP3, GRID1, HTATIP2, ZBTB41, ZNF569, AASS, PPP1R21, NUP205, PLXNA3, CRELD2, GRPEL2, HNRNPAB, ZNF799, PTPRG, TET2, CHD1,
ZNF407, GGCX, DDOST, NUB1, WIPI2, RAD52, KMT2E, UBE2R2, CAPN10, PAMR1, FARSB, MRPL50, SYT9, HGF, PAK6, MMP13, ARHGAP39, ATG9B, DBNDD2, PYY, RHBDL2, HAP1, IDH1, TP53I13, TMEM273,
SGSM2, ENDOU, PLPPR4, PNCK, AFF4, GATA1, CAMK2B, DLX4, SPRTN, URM1, MYEF2, CDK4, SUN3, CNTN6, TMEM33, SPDEF, DIO1, DRD3, HIKESHI, GTF3C2, OGG1, PNRC1, PIANP, SRP14, SCRG1,
SIMC1, SUSD5, OTOS, FXYD6, ZFP57, CRADD, CEMIP2, DGKB, VIP, TFE3, RASGEF1A, COA8, CYB5A, ANKRD1, FAM120C, SETD5, LOC728392, SF3B1, EPHX2, PCNP, RNF166, FAF2, FAM229B, TTYH3, PCDH18,
ADGRA1, GZF1, DLX6, TLL2, NCOA5, DISP3, SSBP1, MBD6, RGS9BP, ARL16, HDGFL3, ZFR, TMEM86B, TM9SF2, PNOC, SULT2B1, OSCP1, PDP1, MAP2K1, USP29, DALRD3, SLC6A1, C6orf163, DCAF15, UROS,
KCNH6, XPNPEP1, ABI2, FBXO25, MED16, CIDEA, GARNL3, CAMK1, PTGER1, ATR, RPGR, CGGBP1, RER1, DYRK1B, GNAO1, CSMD3, QTGAL, MYO3B, WDCP, CLCN2, SLC1A4, TBC1D10C, FNDC9, CHD1L, LAPTM5,
UBE2E2, DENR, DOLPP1, ZNF804B, LTBP1, PHKA1, CDH10, CSMD1, CRPPA, MRPS6, APCS, AGBL2, GPRIN1, CCNL1, JAKMIP2, KLHL14, B4GALNT2, GAPT, GAP43, USP34, DPP10, PROP1, SPECC1L, ST8SIA3, GPR107,
SYF2, LMOD3, AGBL1, GDF15, STRN4, EHD2, IGSF5, TRIP6, PRKCE, LRRC47, SLCO4C1, FGF23, CDIPT, PACS1, SIM2, TTC7A, SH3BGRL2, DPP9, MORN4, STARD4, FARSA, GALNT13, AVPR1A, DNTTIP2, LIPT1,
SH3GLB2, DZIP3, ZFR2, VAPA, COX17, PRRC2B, PI16, NUDT14, NTRK2, CST7, THSD7B, SNAPC2, CACNA2D1, C6orf62, RHOV, NUBP1, KCNK2, LIPH, MADD, TMEM201, AGL, AATF, CALCR, RGS2, CSTF2T,
CFP, BANK1, FAM220A, BMPER, GABRR2, ANKRA2, ATE1, CUL4B, CLSTN2, TMEM132D, GPER1, C1orf174, MRPS33, METTL9, ZCCHC12, HSD17B6, SHC3, PRSS45P, ZMYM2, UBQLN2, NANOS3, PRIMPOL, PTBP2, CLCN7, TAC3,
TMPRSS3, TRAIP, DONSON, SLC30A4, PABPN1, H2AC4, ECD, PCDH20, SLC22A15, ELF3, PPID, QPCTL, NFRKB, BAK1, DOHH, FAM50A, PTPN5, TAFA5, CHST10, LEFTY2, PAQR5, OXSR1, UTP14C, DDC, PIM2,
NOPCHAP1, GANAB, REG3G, PFN1, TMTC1, RUNX2, MEOX2, ARX
